TG(22:4(7Z,10Z,13Z,16Z)/20:3(5Z,8Z,11Z)/22:5(4Z,7Z,10Z,13Z,16Z))
Homo sapiens, Harmonizome dataset HMDB Metabolites of Enzymes

Link: http://www.hmdb.ca/metabolites/HMDB54749
Set type: metabolite
Association: protein-metabolite associations by manual literature curation
Measurement: association by literature curation

Genes (34):
- MOGAT1 (monoacylglycerol O-acyltransferase 1)
- CPT1A (carnitine palmitoyltransferase 1A)
- LIPG (lipase G, endothelial type)
- PLB1 (phospholipase B1)
- PNPLA3 (patatin like domain 3, 1-acylglycerol-3-phosphate O-acyltransferase)
- MOGAT2 (monoacylglycerol O-acyltransferase 2)
- SLC27A1 (solute carrier family 27 member 1)
- CPT1B (carnitine palmitoyltransferase 1B)
- APOE (apolipoprotein E)
- LIPE (lipase E, hormone sensitive type)
- MOGAT3 (monoacylglycerol O-acyltransferase 3)
- PNLIP (pancreatic lipase)
- LIPA (lipase A, lysosomal acid type)
- PNPLA4 (patatin like domain 4, phospholipase and triacylglycerol lipase)
- CPT2 (carnitine palmitoyltransferase 2)
- APOA4 (apolipoprotein A4)
- PNLIPRP2 (pancreatic lipase related protein 2 (gene/pseudogene))
- CD36 (CD36 molecule (CD36 blood group))
- DGAT1 (diacylglycerol O-acyltransferase 1)
- CEL (carboxyl ester lipase)
- APOA1 (apolipoprotein A1)
- PNLIPRP1 (pancreatic lipase related protein 1)
- MGLL (monoglyceride lipase)
- MTTP (microsomal triglyceride transfer protein)
- LIPF (lipase F, gastric type)
- APOA5 (apolipoprotein A5)
- CES1 (carboxylesterase 1)
- LPL (lipoprotein lipase)
- APOC3 (apolipoprotein C3)
- DGAT2 (diacylglycerol O-acyltransferase 2)
- P4HB (prolyl 4-hydroxylase subunit beta)
- CETP (cholesteryl ester transfer protein)
- APOB (apolipoprotein B)
- LIPC (lipase C, hepatic type)
